Organism: Homo sapiens
Source: Enrichr library Rummagene transcription factors
Set type: gene sets mined from supplementary tables of open-access papers
Resource: https://rummagene.com/

Genes (74):
PSMF1 FOXL2 RORA PSMC2 RARA FYN ETV1 GRIN1 GNRHR RYR1 FOLH1B ROS1 FLT3 RXRG FRK PSEN1 RET PTPRS FLCN PSEN2 FOLH1 GATA2 PSMB10 FGFR1 GATA3
PTK2 GNAS CHURC1-FNTB EXT1 EZH2 RPS6KA3 PTEN FANCA PYGM RRM1 RXRA PTPN11 RXRB FNTA PTGS2 GNAQ FNTB ETV5 GNA11 EXT2 PSMD7 RB1 RPS6KB1 PTCH1 FGFR3
FANCM FGFR2 GPRC5A RAC1 RARG FLT4 F2 FLT1 RARB RAF1 EWSR1 FSHR PSMC5 ETV4 FBXW7 PTK2B FH EZR RAD51 PSMA8 RAD50 FGFR4 GRIN3A GFPT1

Gene set: PMC8340855-Table 1.doc-0-ESRRG ESRRG
Study: PMC8340855
